# lipid binding

Organism: Arabidopsis thaliana
Source: Gene Ontology annotations
Aspect: molecular function
Evidence codes: EXP inferred from experiment; IBA biological aspect of ancestor; IDA direct assay; IEA electronic annotation; ISS sequence or structural similarity; RCA reviewed computational analysis

Binding to a lipid.

Genes annotated directly (23):
- ACBP1 (acyl-CoA binding protein 1): enables, IDA PMID:23448237
- AT1G19140 (ubiquinone biosynthesis COQ9-like protein): enables, IEA; IBA
- AT1G73200 (testis-expressed sequence 2-like protein (DUF2404)): enables, IEA; IBA
- AT2G17695 (outer envelope protein): enables, IDA PMID:41703719
- AT3G26070 (Plastid-lipid associated protein PAP / fibrillin family protein): enables, IDA PMID:41327936
- AT3G53770 (late embryogenesis abundant 3 (LEA3) family protein): enables, EXP PMID:33474748
- AT5G37740 (Calcium-dependent lipid-binding (CaLB domain) family protein): enables, ISS
- AT5G56480 (Bifunctional inhibitor/lipid-transfer protein/seed storage 2S albumin superfamily protein): enables, RCA PMID:25204629
- C2 (Calcium-dependent lipid-binding (CaLB domain) family protein): enables, IDA PMID:26719420
- COR15A (cold-regulated 15a): enables, EXP PMID:20510170; IDA PMID:20510170
- COR15B (cold regulated 15b): enables, EXP PMID:20510170; IDA PMID:20510170
- ERD10 (Dehydrin family protein): enables, EXP PMID:18359842
- ERD14 (Dehydrin family protein): enables, EXP PMID:18359842
- GRP14 (glycine-rich protein 14): enables, ISS PMID:11431566
- GRP16 (glycine-rich protein 16): enables, ISS PMID:11431566
- GRP17 (glycine rich protein 17): enables, ISS PMID:11431566
- GRP18 (glycine-rich protein 18): enables, ISS PMID:11431566
- GRP19 (glycine-rich protein 19): enables, ISS PMID:11431566
- GRP20 (glycine-rich protein 20): enables, ISS PMID:11431566
- LTI30 (dehydrin family protein): enables, EXP (has input ChEBI:60426; has input ChEBI:52360) PMID:27208263; IDA (has input ChEBI:60426; has input ChEBI:52360) PMID:27208263
- LTPG1 (glycosylphosphatidylinositol-anchored lipid protein transfer 1): enables, IDA PMID:19366900
- LTPG2 (Bifunctional inhibitor/lipid-transfer protein/seed storage 2S albumin superfamily protein): enables, ISS
- NTMC2T4 (Calcium-dependent lipid-binding (CaLB domain) family protein): enables, IDA PMID:21252258; IEA

Genes annotated directly: enables, IEA (99):
- A7 (Bifunctional inhibitor/lipid-transfer protein/seed storage 2S albumin superfamily protein)
- ANL2 (Homeobox-leucine zipper family protein / lipid-binding START domain-containing protein)
- AT1G04970 (lipid-binding serum glycoprotein family protein)
- AT1G17820 (testis-expressed sequence 2-like protein (DUF2404))
- AT1G30690 (Sec14p-like phosphatidylinositol transfer family protein)
- AT1G36150 (Bifunctional inhibitor/lipid-transfer protein/seed storage 2S albumin superfamily protein)
- AT1G55960 (Polyketide cyclase/dehydrase and lipid transport superfamily protein)
- AT1G72160 (Sec14p-like phosphatidylinositol transfer family protein)
- AT1G77730 (Pleckstrin homology (PH) domain superfamily protein)
- AT2G15325 (Bifunctional inhibitor/lipid-transfer protein/seed storage 2S albumin superfamily protein)
- AT2G18370 (Bifunctional inhibitor/lipid-transfer protein/seed storage 2S albumin superfamily protein)
- AT2G21010 (Calcium-dependent lipid-binding (CaLB domain) family protein)
- AT2G21040 (Calcium-dependent lipid-binding (CaLB domain) family protein)
- AT2G28320 (Pleckstrin homology (PH) and lipid-binding START domains-containing protein)
- AT2G37870 (Bifunctional inhibitor/lipid-transfer protein/seed storage 2S albumin superfamily protein)
- AT2G44290 (Bifunctional inhibitor/lipid-transfer protein/seed storage 2S albumin superfamily protein)
- AT2G44300 (Bifunctional inhibitor/lipid-transfer protein/seed storage 2S albumin superfamily protein)
- AT2G48130 (Bifunctional inhibitor/lipid-transfer protein/seed storage 2S albumin superfamily protein)
- AT3G13062 (Polyketide cyclase/dehydrase and lipid transport superfamily protein)
- AT3G20270 (lipid-binding serum glycoprotein family protein)
- AT3G22600 (Bifunctional inhibitor/lipid-transfer protein/seed storage 2S albumin superfamily protein)
- AT3G23080 (Polyketide cyclase/dehydrase and lipid transport superfamily protein)
- AT3G51670 (SEC14 cytosolic factor family protein / phosphoglyceride transfer family protein)
- AT3G54800 (Pleckstrin homology (PH) and lipid-binding START domains-containing protein)
- AT3G60950 (C2 calcium/lipid-binding endonuclease/exonuclease/phosphatase)
- AT3G61030 (Calcium-dependent lipid-binding (CaLB domain) family protein)
- AT4G08670 (Bifunctional inhibitor/lipid-transfer protein/seed storage 2S albumin superfamily protein)
- AT4G09160 (SEC14 cytosolic factor family protein / phosphoglyceride transfer family protein)
- AT4G14500 (Polyketide cyclase/dehydrase and lipid transport superfamily protein)
- AT4G14815 (Bifunctional inhibitor/lipid-transfer protein/seed storage 2S albumin superfamily protein)
- AT4G26920 (START (StAR-related lipid-transfer) lipid-binding domain-containing protein)
- AT4G33355 (Bifunctional inhibitor/lipid-transfer protein/seed storage 2S albumin superfamily protein)
- AT5G01870 (Bifunctional inhibitor/lipid-transfer protein/seed storage 2S albumin superfamily protein)
- AT5G07260 (START (StAR-related lipid-transfer) lipid-binding domain-containing protein)
- AT5G09370 (Bifunctional inhibitor/lipid-transfer protein/seed storage 2S albumin superfamily protein)
- AT5G32670 (START domain protein)
- AT5G35180 (ENHANCED DISEASE RESISTANCE protein (DUF1336))
- AT5G44265 (Bifunctional inhibitor/lipid-transfer protein/seed storage 2S albumin superfamily protein)
- AT5G45560 (Pleckstrin homology (PH) domain-containing protein / lipid-binding START domain-containing protein)
- AT5G49800 (Polyketide cyclase/dehydrase and lipid transport superfamily protein)
- AT5G54170 (Polyketide cyclase/dehydrase and lipid transport superfamily protein)
- AT5G59330 (Bifunctional inhibitor/lipid-transfer protein/seed storage 2S albumin superfamily protein)
- AT5G62065 (Bifunctional inhibitor/lipid-transfer protein/seed storage 2S albumin superfamily protein)
- ATHB-15 (Homeobox-leucine zipper family protein / lipid-binding START domain-containing protein)
- ATML1 (Homeobox-leucine zipper family protein / lipid-binding START domain-containing protein)
- ATSYTF (C2 domain-containing protein)
- CP5 (Polyketide cyclase/dehydrase and lipid transport superfamily protein)
- EDR2 (ENHANCED DISEASE RESISTANCE 2)
- FWA (FLOWERING WAGENINGEN)
- GL2 (HD-ZIP IV family of homeobox-leucine zipper protein with lipid-binding START domain-containing protein)
- HB-7
- HB-8 (homeobox-leucine zipper protein ATHB-8)
- HDG1 (homeodomain GLABROUS 1)
- HDG10 (homeodomain GLABROUS 10)
- HDG11 (homeodomain GLABROUS 11)
- HDG12 (homeodomain GLABROUS 12)
- HDG2 (homeodomain GLABROUS 2)
- HDG3 (homeodomain GLABROUS 3)
- HDG4 (homeodomain GLABROUS 4)
- HDG7 (homeodomain GLABROUS 7)
- HDG8 (homeodomain GLABROUS 8)
- HDG9 (homeodomain GLABROUS 9)
- LP1 (lipid transfer protein 1)
- LTP (lipid transfer protein)
- LTP12 (lipid transfer protein 12)
- LTP2 (lipid transfer protein 2)
- LTP3 (lipid transfer protein 3)
- LTP4 (lipid transfer protein 4)
- LTP5 (lipid transfer protein 5)
- LTP6 (lipid transfer protein 6)
- NTMC2T2.1 (Calcium-dependent lipid-binding (CaLB domain) family protein)
- NTMC2T5.1 (N-terminal-transmembrane-C2 domain type 5.1)
- NTMC2T5.2 (Calcium-dependent lipid-binding (CaLB domain) family protein)
- NTMC2T6.1 (Calcium-dependent lipid-binding (CaLB domain) family protein)
- NTMC2T6.2 (Calcium-dependent lipid-binding (CaLB domain) family protein)
- ORP1A (OSBP(oxysterol binding protein)-related protein 1A)
- ORP1B (OSBP(oxysterol binding protein)-related protein 1B)
- ORP1C (OSBP(oxysterol binding protein)-related protein 1C)
- ORP1D (OSBP(oxysterol binding protein)-related protein 1D)
- ORP2A (OSBP(oxysterol binding protein)-related protein 2A)
- ORP2B (OSBP(oxysterol binding protein)-related protein 2B)
- ORP3B (OSBP(oxysterol binding protein)-related protein 3B)
- ORP3C (OSBP(oxysterol binding protein)-related protein 3C)
- ORP4A (OSBP(oxysterol binding protein)-related protein 4A)
- ORP4B (OSBP(oxysterol binding protein)-related protein 4B)
- ORP4C (OSBP(oxysterol binding protein)-related protein 4C)
- PATL1 (PATELLIN 1)
- PATL2 (PATELLIN 2)
- PDF2
- PHB (Homeobox-leucine zipper family protein / lipid-binding START domain-containing protein)
- PHV (Homeobox-leucine zipper family protein / lipid-binding START domain-containing protein)
- REV (Homeobox-leucine zipper family protein / lipid-binding START domain-containing protein)
- SYTA (synaptotagmin A)
- SYTB (Calcium-dependent lipid-binding (CaLB domain) family protein)
- SYTC (Calcium-dependent lipid-binding (CaLB domain) family protein)
- SYTD (Calcium-dependent lipid-binding (CaLB domain) family protein)
- UNE18 (Oxysterol-binding family protein)
- XYP1 (Bifunctional inhibitor/lipid-transfer protein/seed storage 2S albumin superfamily protein)
- XYP2 (Bifunctional inhibitor/lipid-transfer protein/seed storage 2S albumin superfamily protein)

Genes annotated directly: enables, IBA (6):
BIGYIN FIS1B PLA2-ALPHA PLA2-BETA PLA2-DELTA PLA2-GAMMA

Further genes annotated to more specific terms (225):
FAP1, ACX5, PYL10, PYR1, AT2G16380, AT5G40320, EXO70G1, AT3G44100, AT3G46540, ATG8G, AT1G14910, AT3G29075, PDV2, AT5G47710, AT1G73580, ACD11, ATG8D, AT5G65370, AT3G27500, PDK1, ATPI4K ALPHA, GLTP3, PCAP1, EXO70D2, PLDGAMMA1,
AT2G21840, EXO70H3, ATG18C, MSBP1, EXO70H7, PLDBETA1, DIR1, AT3G16310, AT2G44640, DRG1, SEC3B, ABCI15, AT5G29624, AT5G39570, EXO70H8, APG8H, NPQ4, AT2G01540, ACBP6, ACBP5, AT5G35200, PEN2, SNRK2.10, EXO70C1, PYL6,
PYL5, AT3G28650, AT5G55410, ZAC, AT1G75370, PLAT1, BAP1, ANN5, PYL2, AT2G02680, GTG1, AT1G14686, ATG8C, MLP423, CCT1, AT4G01930, AT4G32285, AT1G48590, ACBP3, ACX3, AT5G23820, AT5G04920, AT5G23830, AT3G23350, AT1G66360,
PYL11, AT3G45530, AT5G11710, EXO70D3, EXO70E2, PH1, AT2G21830, GID1B, EXO70E1, PYL12, ACBP2, AT4G01350, GID1A, EXO70H4, ANNAT8, BON2, EXO70D1, AT4G25940, GLE1, GTG2, PYL13, CCT2, AT1G68110, ATG2, AKR2,
AT1G08670, SNX2b, AT5G55460, AT2G01060, AT5G10410, AGD13, AT4G10370, ULI3, AT3G01327, ANNAT1, PRAF1, POL, GPCR, EXO70A3, AT5G57200, AT5G06480, ACX1, AT3G52130, EXO70C2, FAP2, EXO70A1, EXO70H6, SEC3A, AT3G13590, AT2G37800,
AT3G07940, AT5G48490, ATG8E, PLL1, ATG8H, ATX1, EXO70G2, ANNAT4, PYL7, AT4G39670, AT2G43160, PYL4, ANNAT7, AT2G02690, AT1G25240, BON1, AT3G46800, EXO70B1, ANN6, BRI1, D6PK, RCAR3, EXO70A2, AT4G02650, PDE320,
EXO70B2, SNRK2.4, G18E, SNX2a, AT4G14980, AT2G21850, EXO70H2, EMB2766, APG8A, AT5G55800, AT1G70790, AtATG18a, ACX2, AT1G33340, AT1G45015, EXO70F1, EXO70H1, AT4G34660, AT1G03050, ATG8B, AT2G01920, AT2G25430, BON3, MAP18, AT1G11440,
TET8, EHB1, AT5G55450, AT1G05020, AT5G05960, TIL, AT3G27473, RCAR1, AT2G42060, ATG18D, AT1G42470, AT3G59290, FAP3, EXO70H5, AT3G53980, AT5G61910, AT5G63060, CYP72C1, GLTP1, AT4G40080, ACBP4, AT1G23140, ANNAT3, PYL1, GLTP2,
AT5G54030, PDV1, AT1G70810, AT5G39471, AT1G44050, AT3G27480, ANNAT2, AT2G16005, PYL3, AT1G50190, AT3G07450, AT2G26370, AT4G39690, FT, SPHK2, GID1C, ATG8F, AT2G01600, PLDALPHA1, ACX6, ATG18B, AT3G11780, PLL3, AT5G23840, ROF1

Identifier: GO:0008289
Parent terms: is a binding
Child terms with annotated genes: lipopolysaccharide binding (2); steroid binding (26); fatty acid binding (19); phospholipid binding (148); isoprenoid binding (23); diacylglycerol binding (28); sphingolipid binding (7); glycolipid binding (1); fatty acid derivative binding (6)
